Organism: Candidozyma auris
Source: Gene Ontology annotations
Aspect: biological process
Evidence codes: IEA electronic annotation

Genes annotated directly (3):
- B9J08_002675: acts upstream of or within, IEA
- B9J08_005462: acts upstream of or within, IEA
- B9J08_001693: acts upstream of or within, IEA

Further genes annotated to more specific terms (2):
B9J08_001960, B9J08_005241

GO term: DNA strand elongation involved in mitotic DNA replication
Any DNA strand elongation involved in mitotic cell cycle DNA replication.
Identifier: GO:1902983
Synonyms: DNA strand elongation involved in mitotic cell cycle DNA replication
Parent terms: is a DNA strand elongation involved in nuclear cell cycle DNA replication; is a mitotic cell cycle process; part of mitotic DNA replication
Child terms with annotated genes: mitotic DNA replication lagging strand elongation (2); mitotic DNA replication leading strand elongation (1)
